Organism: Caenorhabditis elegans
Source: WormEnrichr library GO Biological Process GeneRIF Predicted zscore
Set type: genes predicted for the term from their co-expression with genes already linked to it

Genes (200):
sma-9, klp-4, wdfy-3, unc-73, C25F9.5, pgp-10, lin-59, unc-105, unc-80, gly-6, dlk-1, F55H12.3, ZC247.2, F42C5.9, ikb-1, F56D5.6, F28C1.3, tns-1, vab-10, mdl-1, abts-3, fig-1, cest-26, ptp-1, T13H5.1,
hum-6, rpm-1, nhr-183, coel-1, vhp-1, cccp-1, kcc-2, hex-2, C14A4.12, M04C3.1, exc-5, bar-1, lin-2, hif-1, unc-115, catp-1, F46G10.2, rskn-2, eri-12, F07A11.4, F13D2.1, unc-36, nep-21, F35C11.4, lrk-1,
C27H5.2, zip-12, plc-2, F32B5.7, sulp-8, D2092.4, tmc-1, ifo-1, R05G6.10, mrp-1, ace-2, K02A6.3, ace-1, kgb-1, gpa-17, Y9C2UA.1, acy-3, dapk-1, kin-1, unc-14, K02E2.6, nhl-1, fut-8, Y102A11A.3, tax-6,
ampd-1, nhr-97, tps-1, sma-5, mpz-1, unc-13, unc-68, ric-19, lin-18, plc-1, rrc-1, aex-3, prmn-1, unc-83, unc-104, itx-1, unc-82, T28D6.4, acy-1, C34F6.10, sma-10, B0198.3, dig-1, F21C10.3, uig-1,
cca-1, lfe-2, jph-1, set-18, gid-2, K05F1.6, nrfl-1, Y34B4A.4, dec-7, mlk-1, gon-1, saeg-1, lim-9, inpp-1, egl-44, egl-15, exc-7, tpa-1, mca-2, ptp-3, F14B8.5, catp-7, soc-2, nhx-9, unc-43,
stn-2, pmp-2, lgc-39, Y55B1BL.1, tom-1, rbc-1, unc-24, ZC190.4, pde-4, dnbp-1, cest-5.2, clc-8, T23F2.2, acs-17, pes-7, nhr-3, F35B12.10, hlb-1, unc-49, kin-2, wdr-62, F54D1.6, dep-1, unc-44, hir-1,
eps-8, bbs-8, nhr-144, camt-1, T19D12.6, dct-6, inx-12, pat-2, npr-28, mlt-3, crim-1, nhr-8, tbc-7, nhr-14, sgca-1, lntl-1, unc-53, egl-8, gcy-22, rig-6, egl-19, W05F2.4, C53A5.13, pitp-1, F23H11.7,
nrx-1, frm-7, gei-1, itr-1, bam-2, tep-1, tmem-24, F26E4.3, nep-2, kin-29, rhgf-1, slo-2, ncx-2, atgp-1, fln-2, trpa-1, cpna-5, C26D10.6, jun-1, slo-1, tps-2, che-12, ceh-18, nhr-45, ncr-1

Gene list: metal ion homeostasis (GO:0055065)
